Organism: Saccharomyces cerevisiae
Source: YeastCyc, ConsensusPathDB

Genes (2):
POT1, FOX2

Pathway: 10-trans-heptadecenoyl-CoA degradation (MFE-dependent)
